Organism: Homo sapiens
Source: ChEA3, Enrichr query co-occurrence library
Content: the 300 genes that most often appear with the factor in gene lists submitted for enrichment analysis

Co-occurring genes (298):
EGR1, KLF4, AURKB, NCOA3, HOOK2, CXCL10, SERPINB8, CELSR1, LRIG1, BHLHE40, DLEC1, HOOK1, CHEK2, FOS, PXDN, ARID5B, PCDHB16, LPAR1, EPHA4, PTGS2, PRDM1, NIBAN1, DPYSL2, SLC2A3, ATP2B4,
VCAN, PTP4A3, ABCA1, CYP1B1, VSIG2, SGK1, SGK3, XK, FGFR1, TINAGL1, EMP1, DUSP12, NDRG1, AHNAK, TCF7L2, PDPK1, FANCA, THBS1, DPP4, CDKN1A, LOXL2, AKAP12, ARL4C, DDR2, MELTF,
TIMP3, FN1, TNFSF10, FGF13, CYRIA, JUN, GASK1B, CCND2, DMD, SOCS2, KIT, TGFBR3, RORA, KLF6, HECA, MITF, SAMD9L, REPS2, LGALS12, PLPPR3, ADAM19, DST, TNC, TXNIP, XAF1,
AKR1B1, DUSP4, RIPOR2, IFITM1, NT5E, FRY, EPAS1, MME, ETS2, CXXC1, TGFBI, CCN2, SLC7A11, KLF5, TRPS1, HBEGF, GPC4, MEF2C, SMIM29, ANXA1, ANK1, MAF, TNS1, NR4A2, MLF2,
RSAD2, AXL, FST, IKZF2, RASGRP1, CACNA1A, NAV2, MYC, ROBO1, KIF5C, ATF3, ETS1, ENC1, ARHGAP42, JUNB, MEST, DUSP6, IGFBP3, SORBS1, CD55, AQP3, SORL1, SLC16A2, SATB1, CXCR4,
JAG1, FZD9, PLAGL1, UPP1, HDAC9, MYOF, PLXNA2, ANK3, SERPINE1, PBX1, GJA1, DPYSL3, PRUNE2, CFH, JAM2, CHD6, HOPX, CCND1, ITGB3, RNF125, NABP1, FLRT3, CA2, TNFAIP3, EGLN3,
RETREG1, STAT1, ALCAM, LONP1, LGALSL, EFNA2, FLNB, TSPAN2, CNTN1, TSC22D3, GPM6B, KLF9, HHAT, PRRG4, NR4A3, MTUS1, NCAM1, CITED2, CYBRD1, ABLIM1, CD44, BIRC3, ASS1, MRTFA, NFATC2,
CPA4, PPARG, PDK4, SYNE1, COL1A1, SYTL2, LPL, UST, FLT1, PLAUR, SLC38A1, BCL11A, GCNT1, ZEB2, MT2A, MYLK, ZEB1, TFCP2L1, ITGA6, NR3C2, FBXO32, ETV5, STAT4, PRKCSH, INHBA,
MTSS1, GATA3, PEG10, CSTB, MGLL, SOX6, ADGRG1, SFRP1, MBNL3, EFNB2, HPGD, KLF2, DDIT4, TGFB2, BACH2, FGFR2, AHR, POLR2D, LIFR, TSPAN7, NCALD, ST6GAL1, CD200, GNAL, NFIA,
CD36, ICAM1, SEMA5A, PIGU, MYL9, ITGA9, ANGPTL4, SULF2, TIPARP, FOSL2, MPZL2, SLFN5, GCNT2, METAP2, CSF1, SOX5, CTSC, PERP, PIK3R1, KCNMA1, ADAMTS1, PDGFRB, RGS1, S1PR1, LONRF3,
IER3, PMEPA1, IGFBP4, SERPINE2, GPC3, RNF128, ACSL4, QPCT, PMAIP1, PSAT1, TNFRSF1B, KIAA1217, TNIK, FAT4, TMTC1, ARRDC4, GAS7, CLDN1, ST8SIA1, CD109, PLK2, GPNMB, OASL, ANPEP, EFEMP1,
CLU, TIAM1, SEMA6D, ANXA3, FBLN2, PSD3, MMP2, DAAM1, EDN1, SDC2, ANK2, FLRT2, NEDD9, CDC42EP3, BTG2, UCHL1, FOSB, TMEM47, PHLDA1, ARRDC3, C3, NR4A1, ID1

Transcription factor: KLF8 (KLF transcription factor 8)
